Disease: xanthinuria
Species: Drosophila melanogaster
Database: Alliance of Genome Resources disease annotations
Description: A purine-pyrimidine metabolic disorder characterized by deficiency of xanthine oxidase, resulting in excretion of large amounts of xanthine in the urine and the formation of xanthine stones.
Identifier: DOID:0060236
Synonyms: classic xanthinuria; deficiency of xanthine oxidase; hereditary xanthinuria; xanthine dehydrogenase deficiency; xanthine oxidase deficiency; XDH deficiency
Parent terms: is a autosomal recessive disease; is a purine-pyrimidine metabolic disorder
Child terms with annotated genes: xanthinuria type I (1); xanthinuria type II (1)

Associated genes (1):
- ry (rosy): implicated, CEA (P{KK101010}unspecified) PMID:25970330; CEA (ry<506>) PMID:35594355; CEA (P{TRiP.HMS02827}unspecified) PMID:28196538; 1 more

Further genes annotated to more specific terms (1):
- mal (maroon-like)
